# CD4+ T cell, Lung, Lung Cancer

Organism: Mus musculus
Source: CellMarker 2.0
Tissue: Lung
Condition: Lung Cancer

Marker genes (8):
- Ccr8 (C-C motif chemokine receptor 8): experiment (PMID 33711270)
- Cd3e (CD3 antigen, epsilon polypeptide): reported as CD3; experiment (PMID 35145525)
- Cd4 (CD4 antigen): experiment (PMID 35145525)
- Ctla4 (cytotoxic T-lymphocyte-associated protein 4): experiment (PMID 33711270)
- Havcr2 (hepatitis A virus cellular receptor 2): experiment (PMID 33711270)
- Lag3 (lymphocyte-activation gene 3): experiment (PMID 33711270)
- Ptprc (protein tyrosine phosphatase receptor type C): experiment (PMID 35145525)
- Thy1 (thymus cell antigen 1, theta): reported as CD90; experiment (PMID 35145525)

Cell Ontology: CL:0000624
Papers: TGF尾 restricts expansion, survival and function of T cells within the tuberculous granuloma. Cell host & microbe 2021 (PMID 33711270) | Picturing of the Lung Tumor Cellular Composition by Multispectral Flow Cytometry. Frontiers in immunology 2022 (PMID 35145525)
